Gene list: PMC7216265 F1
Species: Homo sapiens
Database: Enrichr library PFOCR Pathways 2023
Study: PMC7216265
Set type: genes read from a pathway figure of a published paper
Resource: https://pfocr.wikipathways.org/

Genes (19):
ACLY, ACO1, ACO2, ASNS, ATF4, FASN, GLS, GLS2, GLUL, GOT2, GPT, IDH1, IDH2, MDH1, MDH2, ME1, MYC, PRODH, SLC7A3
